# Primordial germ cell, Embryo

Organism: Mus musculus
Source: CellMarker 2.0
Tissue: Embryo
Condition: normal

Marker genes (12):
- Dnd1 (DND microRNA-mediated repression inhibitor 1): experiment (PMID 33303587)
- Dppa3 (developmental pluripotency-associated 3): experiment (PMID 32728215, 33027665, 33303587)
- Fbxo15 (F-box protein 15): experiment (PMID 33303587)
- Ifitm1 (interferon induced transmembrane protein 1): experiment (PMID 33027665)
- Nanog (Nanog homeobox): experiment (PMID 33303587)
- Nanos3 (nanos C2HC-type zinc finger 3): experiment (PMID 33303587)
- Pou5f1 (POU domain, class 5, transcription factor 1): experiment (PMID 33303587)
- Prdm1 (PR domain containing 1, with ZNF domain): experiment (PMID 33303587)
- Prdm14 (PR domain containing 14): experiment (PMID 33303587)
- Rbmxl2 (RNA binding motif protein, X-linked-like 2): experiment (PMID 33303587)
- Sox2 (SRY (sex determining region Y)-box 2): experiment (PMID 33303587)
- Tdrd12 (tudor domain containing 12): experiment (PMID 33027665)

Cell Ontology: CL:0000670
Papers: Epigenetic regulator function through mouse gastrulation. Nature 2020 (PMID 32728215) | Parallel Single-Cell RNA-Seq and Genetic Recording Reveals Lineage Decisions in Developing Embryoid Bodies. Cell reports 2020 (PMID 33027665) | Mouse embryonic stem cells self-organize into trunk-like structures with neural tube and somites. Science (New York, N.Y.) 2020 (PMID 33303587)
